Organism: Mus musculus
Source: Gene Ontology annotations
Aspect: cellular component
Evidence codes: IBA biological aspect of ancestor; IEA electronic annotation; IPI physical interaction; ISO sequence orthology

Genes annotated directly (5):
- Taf1c: part of, IEA; ISO
- Tbp (TATA box binding protein): part of, IPI with Taf1a PMID:28893950; IEA; ISO
- Taf1a: part of, IPI with Tbp PMID:28893950; IEA; ISO
- Taf1d: part of, IEA; ISO
- Taf1b: part of, IBA; IEA; ISO

GO term: RNA polymerase transcription factor SL1 complex
A RNA polymerase I-specific transcription factor complex that contains the TATA-box-binding protein (TBP) and at least three TBP-associated factors including proteins known in mammals as TAFI110, TAFI63 and TAFI48.
Identifier: GO:0005668
Synonyms: selectivity factor SL1 complex; TIF-IB
Parent terms: is a RNA polymerase I transcription regulator complex
